Organism: Sus scrofa
Source: Gene Ontology annotations
Aspect: biological process
Further genes annotated only to more specific terms: 440
Evidence codes: IEA electronic annotation

Genes annotated directly: involved in, IEA (10):
- CTNND1 (catenin delta 1)
- FLCN (folliculin)
- HACD3 (3-hydroxyacyl-CoA dehydratase 3)
- NCOR1 (nuclear receptor corepressor 1)
- RNF167 (ring finger protein 167)
- SPRED1 (sprouty related EVH1 domain containing 1)
- SPRED2 (sprouty related EVH1 domain containing 2)
- SPRED3 (sprouty related EVH1 domain containing 3)
- WFS1 (wolframin ER transmembrane glycoprotein)
- ZNRF4 (zinc and ring finger 4)

GO term: negative regulation of intracellular signal transduction
Any process that stops, prevents or reduces the frequency, rate or extent of intracellular signal transduction.
Identifier: GO:1902532
Synonyms: down regulation of intracellular signal transduction; down regulation of intracellular signaling chain; down-regulation of intracellular signal transduction; down-regulation of intracellular signaling chain; downregulation of intracellular signal transduction; downregulation of intracellular signaling chain
Parent terms: is a negative regulation of signal transduction; is a regulation of intracellular signal transduction
Regulates: negatively regulates intracellular signal transduction
Child terms with annotated genes: negative regulation of TOR signaling (53); negative regulation of intracellular steroid hormone receptor signaling pathway (28); negative regulation of hippo signaling (20); negative regulation of peroxisome proliferator activated receptor signaling pathway (3); negative regulation of cytoplasmic pattern recognition receptor signaling pathway (46); negative regulation of canonical NF-kappaB signal transduction (54); negative regulation of MAPK cascade (78); negative regulation of retinoic acid receptor signaling pathway (3); negative regulation of calcium-mediated signaling (14); negative regulation of small GTPase mediated signal transduction (39); negative regulation of phosphatidylinositol 3-kinase/protein kinase B signal transduction (25); negative regulation of SMAD protein signal transduction (14); negative regulation of stress-activated protein kinase signaling cascade (4); negative regulation of vitamin D receptor signaling pathway (2); negative regulation of protein kinase C signaling (1); negative regulation of nitric oxide-cGMP mediated signal transduction (1); negative regulation of cAMP/PKA signal transduction (19); negative regulation of phospholipase C/protein kinase C signal transduction (3); negative regulation of endoplasmic reticulum unfolded protein response (11); negative regulation of non-canonical NF-kappaB signal transduction (19); negative regulation of signal transduction by p53 class mediator (21); negative regulation of cell cycle checkpoint (4); negative regulation of hypoxia-inducible factor-1alpha signaling pathway (1); negative regulation of SREBP signaling pathway (2); negative regulation of intrinsic apoptotic signaling pathway (54)
